Organism: Gallus gallus
Source: miRDB v6.0
Method: targets predicted by MirTarget, scored from 50 to 100; a score above 80 is most likely real

Predicted targets, score 80 to 90 (73):
- NAV3 (neuron navigator 3)
- PIN1 (peptidylprolyl cis/trans isomerase, NIMA-interacting 1)
- GID8 (GID complex subunit 8)
- TGDS (TDP-glucose 4,6-dehydratase)
- TMEM116 (transmembrane protein 116)
- NPPC (natriuretic peptide C)
- HIF1A (hypoxia inducible factor 1 alpha subunit)
- VEZT (vezatin, adherens junctions transmembrane protein)
- NEDD4 (NEDD4 E3 ubiquitin protein ligase)
- PUM1 (pumilio RNA binding family member 1)
- CCDC6 (coiled-coil domain containing 6)
- GNA14 (G protein subunit alpha 14)
- PSAT1 (phosphoserine aminotransferase 1)
- FDX1 (ferredoxin 1)
- FAM76B (family with sequence similarity 76 member B)
- CHST10 (carbohydrate sulfotransferase 10)
- FAS (Fas cell surface death receptor)
- SLC35F3 (solute carrier family 35 member F3)
- FBXW7 (F-box and WD repeat domain containing 7)
- CASK (calcium/calmodulin dependent serine protein kinase)
- SERPIND1 (serpin family D member 1)
- PASD1 (PAS domain containing 1)
- HAUS3 (HAUS augmin-like complex, subunit 3)
- TAF4 (TATA-box binding protein associated factor 4)
- KCTD10 (potassium channel tetramerization domain containing 10)
- HDAC9 (histone deacetylase 9)
- ZNF367 (zinc finger protein 367)
- PPP1R12B (protein phosphatase 1 regulatory subunit 12B)
- ANO5 (anoctamin 5)
- KIF3A (kinesin family member 3A)
- FXR1 (FMR1 autosomal homolog 1)
- DAZL (deleted in azoospermia like)
- EIF3E (eukaryotic translation initiation factor 3 subunit E)
- PDCD10 (programmed cell death 10)
- TM9SF3 (transmembrane 9 superfamily member 3)
- PDE6C (phosphodiesterase 6C)
- GAS2L3 (growth arrest specific 2 like 3)
- CCNK (cyclin K)
- PTBP3 (polypyrimidine tract binding protein 3)
- SBF2 (SET binding factor 2)
- C1QTNF3 (C1q and TNF related 3)
- VMO1 (vitelline membrane outer layer 1 homolog)
- PRTG (protogenin)
- BICD2 (BICD cargo adaptor 2)
- PPP1R21 (protein phosphatase 1 regulatory subunit 21)
- FBN1 (fibrillin 1)
- LEF1 (lymphoid enhancer binding factor 1)
- ERP44 (endoplasmic reticulum protein 44)
- FABP5 (fatty acid binding protein 5)
- BMPR1A (bone morphogenetic protein receptor type 1A)
- ZFAND5 (zinc finger AN1-type containing 5)
- NEDD4L (NEDD4 like E3 ubiquitin protein ligase)
- AVL9 (AVL9 cell migration associated)
- SRPRA (SRP receptor alpha subunit)
- CCAR1 (cell division cycle and apoptosis regulator 1)
- CFLAR (CASP8 and FADD like apoptosis regulator)
- RAB14 (RAB14, member RAS oncogene family)
- E2F5 (E2F transcription factor 5)
- JMY (junction mediating and regulatory protein, p53 cofactor)
- GPR78 (G protein-coupled receptor 78)
- EFCAB11 (EF-hand calcium binding domain 11)
- SEC24B (SEC24 homolog B, COPII coat complex component)
- ELF2 (E74 like ETS transcription factor 2)
- RABGAP1 (RAB GTPase activating protein 1)
- MYSM1 (Myb like, SWIRM and MPN domains 1)
- ADAM22 (ADAM metallopeptidase domain 22)
- PTAR1 (protein prenyltransferase alpha subunit repeat containing 1)
- ETV6 (ETS variant 6)
- DOCK9 (dedicator of cytokinesis 9)
- TUBB2A (tubulin, beta 2A class IIa)
- PAFAH1B1 (platelet activating factor acetylhydrolase 1b regulatory subunit 1)
- ESM1 (endothelial cell specific molecule 1)
- FGF13 (fibroblast growth factor 13)

Predicted targets, score 90 to 100 (33):
EAF2 ZNF516 SYNCRIP FAT4 EIF4E SLCO5A1 HIGD1C TRIM36 MKX CPA6 HBP1 YWHAB NEXMIF PRKACB ZSWIM6 NME8 RIPK2 SV2C RUVBL1 CACNA1D PPM1L LOC770548 CANX IDH2 HTATSF1
CNTNAP4 YTHDF3 ADAMTS6 CLOCK RAB1B ATF7IP CNOT6 CLTC

Transcript models since retired from RefSeq, score 80 or more (81):
- XM_015288022
- XM_015292994
- XM_015292991
- XM_015292978
- XM_015284703
- XM_015296509
- XM_015292997
- XM_015287262
- XM_015278065
- XM_015285396
- XM_015278069
- XM_015286182
- XM_015278643
- XM_015297650
- XM_015292976
- XM_015280834
- XM_004944560
- XM_015292975
- XM_015280321
- XM_015293618
- XM_015292999
- XM_004937339
- XM_015292977
- XM_015296530
- XM_420414
- XM_015292992
- NM_001030897
- XM_015292993
- XM_015292985
- XM_015288356
- XM_015284948
- XM_015293000
- XM_015280831
- XM_015292983
- XM_015278068
- XM_015294029
- XM_015278063
- XM_015293005
- XM_015292980
- XM_015275550
- XM_015292986
- XM_015277390
- XM_015287266
- XM_015284958
- XM_015289425
- XM_015292981
- XM_015292979
- XM_015292990
- XM_015297651
- XM_015296529
- XM_015277054
- XM_015292989
- XM_015276702
- XM_015286384
- XM_015280829
- XM_015292988
- XM_015280833
- XM_015284968
- XM_015292982
- XM_015296511
- XM_015277389
- XM_004949000
- XM_426190
- XM_015285306
- XM_015286183
- XM_015293002
- XM_015288023
- XM_015282745
- XM_015277392
- XM_015286383
- XM_015292984
- XM_015274715
- XM_015287964
- XM_015281895
- XM_015296531
- XM_015297653
- XM_015276699
- XM_015280830
- XM_015287271
- XM_414141
- XM_015286879

microRNA: gga-miR-1559-3p
